microRNA set: MRPS22
Species: Homo sapiens
Database: miEAA, miRTarBase mature

microRNAs (1):
hsa-miR-24-3p
